# copper ion transmembrane transport (GO:0035434)

Organism: Mus musculus
Source: miEAA, GO Annotations indirect mature

microRNAs (13):
- mmu-miR-34b-5p
- mmu-miR-425-5p
- mmu-miR-466d-5p
- mmu-miR-466i-5p
- mmu-miR-466k
- mmu-miR-466l-5p
- mmu-miR-466n-5p
- mmu-miR-669a-5p
- mmu-miR-669f-5p
- mmu-miR-669l-5p
- mmu-miR-669p-5p
- mmu-miR-881-3p
- mmu-miR-9-5p
